lacrimal duct obstruction
Xenopus tropicalis, Alliance of Genome Resources disease annotations

Interference with the secretion of tears by the lacrimal glands. Obstruction of the LACRIMAL SAC or NASOLACRIMAL DUCT causing acute or chronic inflammation of the lacrimal sac (DACRYOCYSTITIS). It is caused also in infants by failure of the nasolacrimal duct to open into the inferior meatus and occurs about the third week of life. In adults occlusion may occur spontaneously or after injury or nasal disease. (Newell, Ophthalmology: Principles and Concepts, 7th ed, p250)

Identifier: DOID:13929
Synonyms: blocked lacrimal canaliculus; IGSF3-RELATED CONDITION; lacrimal duct defect; Lacrimal Duct Obstructions; LCDD; NASOLACRIMAL DUCT OBSTRUCTION
Parent terms: is a lacrimal apparatus disease
Child terms with annotated genes: ADULT syndrome (1)
Evidence codes: IEA electronic annotation

Associated genes (1):
- igsf3 (immunoglobulin superfamily member 3): implicated via orthology, IEA based on IGSF3 (Hsa)

Further genes annotated to more specific terms (1):
tp63
